glycerophosphocholine cholinephosphodiesterase activity
Caenorhabditis elegans, Gene Ontology annotations

Catalysis of the reaction: sn-glycero-3-phosphocholine + H2O = choline phosphate + glycerol + H+.

Identifier: GO:0047390
Parent terms: is a phosphoric diester hydrolase activity
Aspect: molecular function
Evidence codes: IBA biological aspect of ancestor; IEA electronic annotation

Genes annotated directly (2):
- F13H10.5 (glycerophosphocholine cholinephosphodiesterase): enables, IEA; IBA
- T03G6.3 (Ectonucleotide pyrophosphatase/phosphodiesterase family member 6): enables, IBA
